Autosomal recessive spastic paraplegia type 78
Homo sapiens, Orphanet rare diseases and associated genes

A rare autosomal recessive complex spastic paraplegia characterized by mostly adult-onset progressive spasticity and weakness predominantly affecting the lower limbs, axonal motor and sensory neuropathy, and cerebellar symptoms like ataxia, dysarthria, and oculomotor abnormalities. Variable degrees of cognitive impairment may also be present. Subtle extrapyramidal involvement and supranuclear gaze palsy were reported in some cases. Features on brain imaging include cerebral and cerebellar atrophy and sometimes abnormalities of the corpus callosum or basal ganglia.

Identifier: ORPHA:513436
Parent terms: is a Autosomal recessive complex spastic paraplegia

Associated genes (1):
- ATP13A2 (ATPase cation transporting 13A2): disease-causing germline mutation(s), PMID:28137957 PMID:29112700 PMID:27217339
